ZNF614 (Homo sapiens): relations recorded in curated interaction databases

ZNF614 interacts with CUL3 (BioGRID) [PMID 35563538]; FAM9B (IntAct/BioGRID) [PMID 25416956]; HNF4A (BIND) [PMID 14988562]; NFIX (IntAct/BioGRID) [PMID 25416956]; RIGI (BioGRID) [PMID 32513696]; RNF2 (BioGRID) [PMID 24457600]; SLC9A8 (BioGRID) [PMID 33961781]; TOP3B (BioGRID) [PMID 35748872].